Set: GOBP_RESPONSE_TO_LEUKEMIA_INHIBITORY_FACTOR
Species: Homo sapiens
Database: MSigDB 2026.2.Hs, GO biological process
Description: response to leukemia inhibitory factor
Exact source: GO:1990823

Members (9):
- HNRNPU (heterogeneous nuclear ribonucleoprotein U)
- MIR224 (microRNA 224)
- MIR324 (microRNA 324)
- MIR342 (microRNA 342)
- MIR370 (microRNA 370)
- MIR433 (microRNA 433)
- MIR455 (microRNA 455)
- MIR493 (microRNA 493)
- SBNO2 (strawberry notch homolog 2)
